# MST4/STK26

Organism: Homo sapiens
Source: PTMsigDB
Category: kinase substrate sites curated by PhosphoSitePlus

Substrates and sites (6):
- PPP1R14C (protein phosphatase 1 regulatory inhibitor subunit 14C): T73
- PDCD10 (programmed cell death 10): T43; S39
- YAP1 (Yes1 associated transcriptional regulator): S94; T83; T77; T41; T110
- ATG4B (autophagy related 4B cysteine peptidase): S383
- ASAP3 (ArfGAP with SH3 domain, ankyrin repeat and PH domain 3): T545
- EZR (ezrin): T567
